Relations of Homo sapiens GRK6 in curated interaction databases, through Pathway Commons

GRK6 interacts with ADNP (BioGRID) [PMID 33961781]; ADRB2 (BioGRID/HPRD) [PMID 8672451, 9819198, 24561123]; AFF4 (BioGRID) [PMID 33961781]; AHSA1 (IntAct/BioGRID) [PMID 32707033]; AIFM3 (BioGRID) [PMID 33961781]; AIP (IntAct/BioGRID) [PMID 32707033]; AKAP8L (IntAct/BioGRID) [PMID 32707033]; APP (IntAct) [PMID 32814053]; ATP1A1 (IntAct/BioGRID) [PMID 32707033]; ATP5PO (IntAct/BioGRID) [PMID 32707033]; BAG5 (IntAct/BioGRID) [PMID 32707033]; BDKRB2 (HPRD) [PMID 11517230]; BSG (IntAct/BioGRID) [PMID 32707033]; CACYBP (IntAct/BioGRID) [PMID 32707033]; CAD (IntAct/BioGRID) [PMID 32707033]; CANX (IntAct/BioGRID) [PMID 32707033]; CCDC8 (BioGRID) [PMID 24711643]; CCDC85A (BioGRID) [PMID 33961781]; CD6 (BioGRID) [PMID 33961781]; CD83 (IntAct/BioGRID) [PMID 28514442, 33961781]; CDC37 (IntAct/BioGRID) [PMID 32707033]; CDC42 (IntAct/BioGRID) [PMID 32707033]; CDKAL1 (IntAct/BioGRID) [PMID 32707033]; CHRM3 (HPRD) [PMID 11856737]; CIAO1 (IntAct/BioGRID) [PMID 32707033].
GRK6 interacts with CLPB (IntAct/BioGRID) [PMID 32707033]; CNP (IntAct/BioGRID) [PMID 32707033]; CSE1L (IntAct/BioGRID) [PMID 32707033]; DCAF7 (IntAct/BioGRID) [PMID 32707033]; DCAF8 (IntAct/BioGRID) [PMID 32707033]; DDB1 (IntAct/BioGRID) [PMID 22952844, 32707033]; DNAAF10 (IntAct/BioGRID) [PMID 32707033]; DNAJA3 (IntAct/BioGRID) [PMID 32707033]; DNAJB1 (IntAct/BioGRID) [PMID 32707033]; DNAJC10 (IntAct/BioGRID) [PMID 32707033]; DNAJC7 (IntAct/BioGRID) [PMID 32707033]; DYNC1H1 (IntAct/BioGRID) [PMID 32707033]; EDAR (BioGRID) [PMID 33961781]; EDNRA (HPRD) [PMID 9211925]; EDNRB (HPRD) [PMID 9211925]; EIF1AD (BioGRID) [PMID 33961781]; ENDOG (IntAct/BioGRID) [PMID 28514442, 33961781]; FAR1 (IntAct/BioGRID) [PMID 32707033]; FBXO38 (IntAct/BioGRID) [PMID 32707033]; FBXO7 (BioGRID) [PMID 27503909]; FDFT1 (IntAct/BioGRID) [PMID 32707033]; FKBP4 (IntAct/BioGRID) [PMID 32707033]; FKBP5 (IntAct/BioGRID) [PMID 32707033]; FKBP8 (IntAct/BioGRID) [PMID 32707033]; FSHR (BioGRID/HPRD) [PMID 10379886].
GRK6 interacts with GCN1 (IntAct/BioGRID) [PMID 32707033]; GIT1 (HPRD) [PMID 9826657]; GLUD1 (IntAct/BioGRID) [PMID 32707033]; GOPC (IntAct/BioGRID) [PMID 28514442]; GPR183 (IntAct/BioGRID) [PMID 26186194, 28514442, 33961781]; GRK4 (IntAct/BioGRID) [PMID 32707033, 33961781]; GRK5 (IntAct/BioGRID) [PMID 28514442]; HAX1 (IntAct/BioGRID) [PMID 32707033]; HNRNPCL2 (BioGRID) [PMID 33961781]; HSP90AA1 (IntAct/BioGRID) [PMID 19996089, 22939624, 32707033]; HSP90AB1 (IntAct/BioGRID) [PMID 19996089, 22939624, 32707033]; HSP90AB4P (IntAct/BioGRID) [PMID 32707033]; HSPBP1 (IntAct/BioGRID) [PMID 32707033]; ILVBL (IntAct/BioGRID) [PMID 32707033]; IQGAP3 (IntAct/BioGRID) [PMID 32707033]; ITGA5 (IntAct/BioGRID) [PMID 21988832]; KCNE3 (BioGRID) [PMID 33961781]; KCNIP3 (BioGRID) [PMID 17102134]; KRAS (IntAct/BioGRID) [PMID 30194290]; LPCAT1 (IntAct/BioGRID) [PMID 32707033]; LTB4R (HPRD) [PMID 12077128]; MAGED2 (IntAct/BioGRID) [PMID 32707033]; MANSC1 (IntAct/BioGRID) [PMID 28514442, 33961781]; MAP1B (IntAct/BioGRID) [PMID 32707033]; MARCHF1 (BioGRID) [PMID 33961781].
GRK6 interacts with MAX (BIND) [PMID 12808131]; MLF1 (IntAct) [PMID 25036637]; MLF2 (IntAct) [PMID 25036637]; MMS19 (IntAct/BioGRID) [PMID 22678362, 32707033]; MRAP2 (IntAct/BioGRID) [PMID 28514442, 33961781]; MRPL16 (IntAct/BioGRID) [PMID 32707033]; MTR (IntAct/BioGRID) [PMID 32707033]; NCR3LG1 (IntAct/BioGRID) [PMID 28514442, 33961781]; NHERF1 (HPRD) [PMID 10446210]; NOL9 (IntAct/BioGRID) [PMID 32707033]; NOLC1 (IntAct/BioGRID) [PMID 28514442, 33961781]; NR4A1 (IntAct/BioGRID) [PMID 28514442, 33961781]; NRAS (IntAct/BioGRID) [PMID 30194290]; NUBP2 (IntAct/BioGRID) [PMID 32707033]; NUDC (IntAct/BioGRID) [PMID 32707033]; PFDN6 (IntAct/BioGRID) [PMID 32707033]; PFKL (IntAct/BioGRID) [PMID 32707033]; PFKP (IntAct/BioGRID) [PMID 32707033]; PGRMC1 (IntAct/BioGRID) [PMID 32707033]; PIH1D1 (IntAct/BioGRID) [PMID 32707033]; PNLIPRP2 (BioGRID) [PMID 33961781]; POLR2E (IntAct/BioGRID) [PMID 32707033]; POLR3A (IntAct/BioGRID) [PMID 32707033]; PPP4R3A (BioGRID) [PMID 33961781]; PPP5C (IntAct/BioGRID) [PMID 32707033].
GRK6 interacts with PRKDC (IntAct/BioGRID) [PMID 32707033]; PRSS23 (IntAct/BioGRID/HPRD) [PMID 16169070]; PTGES3 (IntAct/BioGRID) [PMID 32707033]; PTPMT1 (IntAct/BioGRID) [PMID 32707033]; RAB7A (IntAct/BioGRID) [PMID 32707033]; RAD23B (IntAct/BioGRID) [PMID 32707033]; RCN2 (IntAct/BioGRID) [PMID 32707033]; RCVRN (BioGRID/HPRD) [PMID 12507501]; RHO (HPRD) [PMID 8366096]; RHOU (BioGRID) [PMID 31871319]; RNF149 (BioGRID) [PMID 33961781]; RPAP3 (IntAct/BioGRID) [PMID 32707033]; RUBCNL (IntAct/BioGRID) [PMID 28514442, 33961781]; RUFY1 (BioGRID) [PMID 33961781]; SDF2L1 (IntAct/BioGRID) [PMID 32707033]; SERPINH1 (IntAct/BioGRID) [PMID 32707033]; SHMT2 (BioGRID) [PMID 22658674]; SLC25A10 (IntAct/BioGRID) [PMID 32707033]; SLC31A1 (BioGRID) [PMID 33961781]; SNCA (BioGRID/HPRD) [PMID 10852916]; SNCB (BioGRID) [PMID 10852916]; SNCG (BioGRID) [PMID 10852916]; SPMIP4 (IntAct/BioGRID) [PMID 28514442, 33961781]; STOML2 (IntAct/BioGRID) [PMID 32707033]; STUB1 (IntAct/BioGRID) [PMID 32707033].
GRK6 interacts with SUGT1 (IntAct/BioGRID) [PMID 32707033]; TBXA2R (BioGRID/HPRD) [PMID 11504827]; TNFRSF1A (IntAct/BioGRID) [PMID 28514442, 33961781]; TOP3B (BioGRID) [PMID 35748872]; TRABD (IntAct/BioGRID) [PMID 32707033]; TTC4 (IntAct/BioGRID) [PMID 32707033]; TUBG1 (IntAct/BioGRID) [PMID 32707033]; URI1 (IntAct/BioGRID) [PMID 32707033]; UTP25 (BioGRID) [PMID 33961781]; VAPA (IntAct/BioGRID) [PMID 32707033]; XPO1 (IntAct/BioGRID) [PMID 32707033]; YME1L1 (IntAct/BioGRID) [PMID 32707033].